membrane tubulation
Gallus gallus, Gene Ontology annotations

A membrane organization process resulting in the formation of a tubular projection. This may face inwardly (as in tubular membrane invaginations) or outwardly (as in endosomal tubules).

Identifier: GO:0097749
Parent terms: is a membrane organization
Child terms with annotated genes: endosome membrane tubulation (4)
Aspect: biological process
Evidence codes: IBA biological aspect of ancestor; IEA electronic annotation; ISS sequence or structural similarity

Genes annotated directly (3):
- CIBAR1 (CBY1 interacting BAR domain containing 1): involved in, IEA
- OPA1 (OPA1, mitochondrial dynamin like GTPase): involved in, IEA; ISS
- SH3GL2 (SH3 domain containing GRB2 like 2, endophilin A1): involved in, IBA

Further genes annotated to more specific terms (4):
SNX1, SNX5, TMCC1, MICALL2
